# Metabolism of non-coding RNA

Organism: Homo sapiens
Source: Harmonizome dataset Reactome Pathways 2024
Set type: pathway
Association: protein-pathway associations from curated pathways
Measurement: association by literature curation

Genes (53):
NUP160, SMN1, NCBP1, NUP43, NUP133, TGS1, SEH1L, CLNS1A, RAE1, GEMIN6, NUP205, NUP50, SNRPD2, NUP214, NUP88, NDC1, NUP42, SNUPN, PHAX, GEMIN5, NUP37, NUP98, NUP210, POM121C, DDX20,
PRMT5, GEMIN4, TPR, NUP54, NUP85, NUP58, RANBP2, NCBP2, SNRPG, NUP62, NUP107, GEMIN8, NUP93, NUP35, NUP153, SNRPE, GEMIN2, NUP188, SNRPB, POM121, SNRPD1, WDR77, NUP155, GEMIN7, SNRPF,
SNRPD3, AAAS, SEC13

Link: https://reactome.org/PathwayBrowser/#/R-HSA-194441
